Curated Gene Ontology annotations of one organism
Evidence codes: ISS sequence or structural similarity

GTPase activity (molecular function, GO:0003924)
- Q08628 (Tubulin alpha chain): enables, ISS

Organism: Blepharisma japonicum
